# HB51 binding targets (part 2 of 2)

Organism: Arabidopsis thaliana
Source: Plant Cistrome DAP-seq (O'Malley et al. 2016)
Assay: DAP-seq on native, methylated leaf genomic DNA
Peaks: 18537
Target rule: peak summit from 1,000 bp upstream to 200 bp downstream of the gene start

Genes with a peak near their start, continued:
AT4G15953, AT4G15960, AT4G15970, AT4G15975, AT4G15980, AT4G15990, AT4G16070, AT4G16090, AT4G16150, AT4G16155, AT4G16200, AT4G16220, AT4G16270, AT4G16380, AT4G16450, AT4G16560, AT4G16563, AT4G16670, AT4G16695, AT4G16765, AT4G16810, AT4G16930, AT4G16970, AT4G16980, AT4G17000,
AT4G17080, AT4G17260, AT4G17280, AT4G17350, AT4G17453, AT4G17470, AT4G17486, AT4G17505, AT4G17520, AT4G17670, AT4G17680, AT4G17690, AT4G17765, AT4G17790, AT4G17800, AT4G17830, AT4G17900, AT4G17920, AT4G17930, AT4G17960, AT4G17998, AT4G18000, AT4G18180, AT4G18260, AT4G18380,
AT4G18500, AT4G18520, AT4G18540, AT4G18570, AT4G18650, AT4G18670, AT4G18690, AT4G18823, AT4G18900, AT4G18940, AT4G19050, AT4G19110, AT4G19112, AT4G19160, AT4G19220, AT4G19410, AT4G19450, AT4G19460, AT4G19500, AT4G19520, AT4G19670, AT4G19750, AT4G19760, AT4G19800, AT4G19860,
AT4G19925, AT4G19940, AT4G20000, AT4G20200, AT4G20210, AT4G20250, AT4G20390, AT4G20450, AT4G20460, AT4G20470, AT4G20790, AT4G20820, AT4G20860, AT4G21060, AT4G21170, AT4G21215, AT4G21216, AT4G21580, AT4G21620, AT4G21630, AT4G21640, AT4G21650, AT4G21700, AT4G21745, AT4G21895,
AT4G21902, AT4G21920, AT4G21930, AT4G21970, AT4G22050, AT4G22120, AT4G22170, AT4G22212, AT4G22214, AT4G22217, AT4G22233, AT4G22265, AT4G22320, AT4G22460, AT4G22485, AT4G22513, AT4G22560, AT4G22610, AT4G22650, AT4G22750, AT4G22760, AT4G22770, AT4G22785, AT4G22820, AT4G22870,
AT4G22940, AT4G22980, AT4G23000, AT4G23040, AT4G23050, AT4G23090, AT4G23110, AT4G23390, AT4G23420, AT4G23432, AT4G23493, AT4G23590, AT4G23620, AT4G23670, AT4G23680, AT4G23730, AT4G23740, AT4G23760, AT4G23770, AT4G23880, AT4G23882, AT4G23895, AT4G23970, AT4G24015, AT4G24050,
AT4G24100, AT4G24175, AT4G24275, AT4G24410, AT4G24760, AT4G24790, AT4G24930, AT4G24973, AT4G25020, AT4G25030, AT4G25250, AT4G25400, AT4G25610, AT4G25620, AT4G25690, AT4G25692, AT4G25770, AT4G25780, AT4G25800, AT4G25845, AT4G25870, AT4G26055, AT4G26120, AT4G26180, AT4G26210,
AT4G26230, AT4G26255, AT4G26380, AT4G26385, AT4G26390, AT4G26470, AT4G26485, AT4G26630, AT4G26650, AT4G26660, AT4G26810, AT4G26910, AT4G26990, AT4G27130, AT4G27240, AT4G27290, AT4G27300, AT4G27450, AT4G27480, AT4G27660, AT4G27740, AT4G27810, AT4G27840, AT4G27850, AT4G27870,
AT4G27900, AT4G28030, AT4G28160, AT4G28230, AT4G28260, AT4G28290, AT4G28300, AT4G28330, AT4G28410, AT4G28450, AT4G28460, AT4G28650, AT4G28703, AT4G28940, AT4G29070, AT4G29120, AT4G29240, AT4G29250, AT4G29270, AT4G29310, AT4G29440, AT4G29620, AT4G29640, AT4G29700, AT4G29710,
AT4G29930, AT4G29950, AT4G30020, AT4G30060, AT4G30090, AT4G30230, AT4G30250, AT4G30260, AT4G30320, AT4G30390, AT4G30410, AT4G30460, AT4G30662, AT4G30670, AT4G30750, AT4G30760, AT4G30910, AT4G30990, AT4G31230, AT4G31340, AT4G31470, AT4G31480, AT4G31630, AT4G31640, AT4G31650,
AT4G31680, AT4G31740, AT4G31875, AT4G31890, AT4G31930, AT4G31960, AT4G32020, AT4G32100, AT4G32105, AT4G32160, AT4G32240, AT4G32290, AT4G32295, AT4G32342, AT4G32350, AT4G32375, AT4G32510, AT4G32610, AT4G32620, AT4G32750, AT4G32760, AT4G32800, AT4G32924, AT4G32930, AT4G33070,
AT4G33160, AT4G33280, AT4G33310, AT4G33390, AT4G33440, AT4G33720, AT4G33730, AT4G33740, AT4G33905, AT4G33980, AT4G33985, AT4G34380, AT4G34480, AT4G34555, AT4G34910, AT4G35080, AT4G35130, AT4G35160, AT4G35240, AT4G35270, AT4G35410, AT4G35670, AT4G35690, AT4G35710, AT4G35785,
AT4G35850, AT4G35905, AT4G35985, AT4G35987, AT4G36245, AT4G36268, AT4G36370, AT4G36500, AT4G36550, AT4G36560, AT4G36590, AT4G36600, AT4G36640, AT4G36700, AT4G36790, AT4G36850, AT4G36988, AT4G37020, AT4G37080, AT4G37100, AT4G37180, AT4G37225, AT4G37235, AT4G37280, AT4G37445,
AT4G37480, AT4G37510, AT4G37660, AT4G37690, AT4G37820, AT4G37950, AT4G38030, AT4G38040, AT4G38520, AT4G38660, AT4G38820, AT4G38860, AT4G38900, AT4G39020, AT4G39040, AT4G39170, AT4G39190, AT4G39270, AT4G39404, AT4G39580, AT4G39600, AT4G39630, AT4G39720, AT4G39745, AT4G39753,
AT4G39795, AT4G39820, AT4G39830, AT4G39900, AT4G40011, AT4G40080, AT59, AT5G01015, AT5G01075, AT5G01090, AT5G01215, AT5G01225, AT5G01230, AT5G01250, AT5G01280, AT5G01290, AT5G01300, AT5G01320, AT5G01365, AT5G01380, AT5G01660, AT5G01710, AT5G01712, AT5G01740, AT5G01750,
AT5G01790, AT5G01850, AT5G01880, AT5G02080, AT5G02140, AT5G02170, AT5G02180, AT5G02230, AT5G02240, AT5G02330, AT5G02350, AT5G02360, AT5G02370, AT5G02420, AT5G02480, AT5G02590, AT5G02615, AT5G02700, AT5G02710, AT5G02860, AT5G02930, AT5G03010, AT5G03060, AT5G03130, AT5G03310,
AT5G03345, AT5G03435, AT5G03500, AT5G03550, AT5G03580, AT5G03590, AT5G03700, AT5G03820, AT5G03830, AT5G03930, AT5G03980, AT5G03990, AT5G03995, AT5G04020, AT5G04030, AT5G04120, AT5G04250, AT5G04310, AT5G04350, AT5G04440, AT5G04480, AT5G04520, AT5G04830, AT5G04840, AT5G04860,
AT5G04960, AT5G04970, AT5G04980, AT5G05050, AT5G05060, AT5G05070, AT5G05113, AT5G05120, AT5G05230, AT5G05250, AT5G05280, AT5G05282, AT5G05300, AT5G05310, AT5G05360, AT5G05450, AT5G05598, AT5G05600, AT5G05650, AT5G05710, AT5G05890, AT5G05965, AT5G06050, AT5G06060, AT5G06180,
AT5G06190, AT5G06220, AT5G06280, AT5G06370, AT5G06380, AT5G06400, AT5G06490, AT5G06770, AT5G06800, AT5G07020, AT5G07030, AT5G07152, AT5G07225, AT5G07230, AT5G07322, AT5G07360, AT5G07400, AT5G07410, AT5G07420, AT5G07571, AT5G07580, AT5G07675, AT5G07770, AT5G07800, AT5G07820,
AT5G07940, AT5G07970, AT5G08200, AT5G08240, AT5G08391, AT5G08440, AT5G08505, AT5G08510, AT5G08520, AT5G08570, AT5G08580, AT5G08760, AT5G09460, AT5G09461, AT5G09462, AT5G09463, AT5G09490, AT5G09760, AT5G09780, AT5G09850, AT5G09876, AT5G09880, AT5G09960, AT5G10010, AT5G10190,
AT5G10540, AT5G10560, AT5G10570, AT5G10750, AT5G10770, AT5G10780, AT5G10960, AT5G10990, AT5G11000, AT5G11080, AT5G11225, AT5G11310, AT5G11325, AT5G11550, AT5G11610, AT5G11730, AT5G11850, AT5G11910, AT5G11930, AT5G11940, AT5G11970, AT5G12000, AT5G12060, AT5G12220, AT5G12323,
AT5G13140, AT5G13500, AT5G13917, AT5G14290, AT5G14350, AT5G14360, AT5G14370, AT5G14390, AT5G14410, AT5G14430, AT5G14480, AT5G14500, AT5G14510, AT5G14580, AT5G14710, AT5G14720, AT5G14770, AT5G14920, AT5G14940, AT5G15008, AT5G15010, AT5G15180, AT5G15200, AT5G15240, AT5G15260,
AT5G15265, AT5G15270, AT5G15480, AT5G15500, AT5G15510, AT5G15570, AT5G15700, AT5G15710, AT5G15790, AT5G15910, AT5G16090, AT5G16110, AT5G16140, AT5G16200, AT5G16420, AT5G16590, AT5G16700, AT5G16730, AT5G16890, AT5G16920, AT5G17040, AT5G17070, AT5G17073, AT5G17140, AT5G17200,
AT5G17210, AT5G17350, AT5G17370, AT5G17460, AT5G17500, AT5G17570, AT5G17610, AT5G17720, AT5G17795, AT5G17900, AT5G17960, AT5G18085, AT5G18130, AT5G18150, AT5G18260, AT5G18310, AT5G18362, AT5G18400, AT5G18403, AT5G18404, AT5G18510, AT5G18550, AT5G18590, AT5G18610, AT5G18661,
AT5G18710, AT5G18780, AT5G18950, AT5G18980, AT5G19050, AT5G19070, AT5G19090, AT5G19170, AT5G19172, AT5G19221, AT5G19257, AT5G19290, AT5G19340, AT5G19350, AT5G19490, AT5G19500, AT5G19580, AT5G19590, AT5G19640, AT5G19710, AT5G19740, AT5G19870, AT5G19875, AT5G20110, AT5G20447,
AT5G20550, AT5G20670, AT5G20700, AT5G20736, AT5G20740, AT5G20810, AT5G20860, AT5G20885, AT5G21050, AT5G21100, AT5G21280, AT5G21378, AT5G21950, AT5G22070, AT5G22270, AT5G22315, AT5G22355, AT5G22390, AT5G22460, AT5G22560, AT5G22580, AT5G22788, AT5G22810, AT5G22875, AT5G22890,
AT5G22930, AT5G22990, AT5G23027, AT5G23460, AT5G23490, AT5G23510, AT5G23540, AT5G23550, AT5G23640, AT5G23650, AT5G23680, AT5G23690, AT5G23700, AT5G23820, AT5G23840, AT5G23900, AT5G23903, AT5G24000, AT5G24010, AT5G24070, AT5G24206, AT5G24230, AT5G24260, AT5G24313, AT5G24316,
AT5G24318, AT5G24320, AT5G24450, AT5G24580, AT5G24650, AT5G24760, AT5G24830, AT5G24870, AT5G24890, AT5G25030, AT5G25040, AT5G25170, AT5G25280, AT5G25310, AT5G25360, AT5G25410, AT5G25530, AT5G25590, AT5G25930, AT5G25940, AT5G26010, AT5G26100, AT5G26250, AT5G26262, AT5G26270,
AT5G26290, AT5G26622, AT5G26630, AT5G26670, AT5G26730, AT5G26770, AT5G26810, AT5G26890, AT5G26970, AT5G27238, AT5G27330, AT5G27340, AT5G27370, AT5G27430, AT5G27440, AT5G27606, AT5G27690, AT5G27850, AT5G27870, AT5G27930, AT5G28050, AT5G28052, AT5G28300, AT5G28442, AT5G28470,
AT5G28720, AT5G28740, AT5G28750, AT5G28910, AT5G32450, AT5G32470, AT5G33280, AT5G33370, AT5G33390, AT5G34828, AT5G35180, AT5G35200, AT5G35370, AT5G35375, AT5G35405, AT5G35460, AT5G35525, AT5G35526, AT5G35570, AT5G35603, AT5G35680, AT5G35732, AT5G35930, AT5G35940, AT5G35945,
AT5G35970, AT5G35995, AT5G36000, AT5G36002, AT5G36130, AT5G36200, AT5G36230, AT5G36980, AT5G37440, AT5G37470, AT5G37473, AT5G37474, AT5G37478, AT5G37520, AT5G37530, AT5G37550, AT5G37560, AT5G37730, AT5G37740, AT5G37790, AT5G37980, AT5G37990, AT5G38020, AT5G38090, AT5G38195,
AT5G38200, AT5G38270, AT5G38314, AT5G38340, AT5G38378, AT5G38400, AT5G38500, AT5G38540, AT5G38690, AT5G38750, AT5G38820, AT5G38980, AT5G39010, AT5G39020, AT5G39230, AT5G39365, AT5G39370, AT5G39470, AT5G39480, AT5G39560, AT5G39570, AT5G39730, AT5G39960, AT5G39970, AT5G39980,
AT5G39990, AT5G40000, AT5G40080, AT5G40270, AT5G40310, AT5G40570, AT5G40590, AT5G40595, AT5G40630, AT5G40645, AT5G40690, AT5G40720, AT5G40810, AT5G40900, AT5G40945, AT5G41100, AT5G41170, AT5G41270, AT5G41350, AT5G41400, AT5G41440, AT5G41460, AT5G41470, AT5G41605, AT5G41612,
AT5G41630, AT5G41750, AT5G41760, AT5G41774, AT5G41780, AT5G42110, AT5G42150, AT5G42210, AT5G42223, AT5G42232, AT5G42235, AT5G42350, AT5G42370, AT5G42420, AT5G42500, AT5G42504, AT5G42530, AT5G42591, AT5G42660, AT5G42690, AT5G42740, AT5G42760, AT5G42785, AT5G42840, AT5G42940,
AT5G43040, AT5G43150, AT5G43420, AT5G43450, AT5G43455, AT5G43460, AT5G43540, AT5G43560, AT5G43620, AT5G43670, AT5G43680, AT5G43710, AT5G43740, AT5G43790, AT5G43830, AT5G43870, AT5G43920, AT5G43930, AT5G44000, AT5G44010, AT5G44020, AT5G44065, AT5G44150, AT5G44250, AT5G44265,
AT5G44270, AT5G44350, AT5G44375, AT5G44390, AT5G44440, AT5G44520, AT5G44530, AT5G44572, AT5G44574, AT5G44578, AT5G44580, AT5G44590, AT5G44660, AT5G44820, AT5G44840, AT5G44850, AT5G44860, AT5G44894, AT5G44910, AT5G44920, AT5G44970, AT5G44980, AT5G44990, AT5G45020, AT5G45030,
AT5G45095, AT5G45170, AT5G45210, AT5G45275, AT5G45428, AT5G45430, AT5G45470, AT5G45475, AT5G45480, AT5G45510, AT5G45530, AT5G45540, AT5G45580, AT5G45640, AT5G45720, AT5G45730, AT5G45760, AT5G45780, AT5G45790, AT5G45840, AT5G45880, AT5G45960, AT5G45973, AT5G46070, AT5G46100,
AT5G46140, AT5G46150, AT5G46160, AT5G46220, AT5G46310, AT5G46325, AT5G46530, AT5G46595, AT5G46600, AT5G46610, AT5G46620, AT5G46630, AT5G46650, AT5G46660, AT5G46710, AT5G46840, AT5G46873, AT5G46900, AT5G46950, AT5G47000, AT5G47060, AT5G47070, AT5G47090, AT5G47390, AT5G47455,
AT5G47480, AT5G47540, AT5G47590, AT5G47620, AT5G47890, AT5G47940, AT5G47970, AT5G48110, AT5G48175, AT5G48220, AT5G48280, AT5G48290, AT5G48310, AT5G48370, AT5G48420, AT5G48465, AT5G48470, AT5G48490, AT5G48540, AT5G48590, AT5G48605, AT5G48657, AT5G48660, AT5G49138, AT5G49140,
AT5G49152, AT5G49250, AT5G49280, AT5G49380, AT5G49525, AT5G49530, AT5G49610, AT5G49665, AT5G49850, AT5G49990, AT5G50060, AT5G50120, AT5G50170, AT5G50350, AT5G50360, AT5G50361, AT5G50410, AT5G50740, AT5G50760, AT5G50830, AT5G50840, AT5G51520, AT5G51560, AT5G51670, AT5G51680,
AT5G51730, AT5G51740, AT5G51770, AT5G51800, AT5G51880, AT5G52130, AT5G52150, AT5G52280, AT5G52420, AT5G52430, AT5G52730, AT5G52740, AT5G52760, AT5G52800, AT5G52840, AT5G52940, AT5G53020, AT5G53100, AT5G53140, AT5G53144, AT5G53320, AT5G53330, AT5G53380, AT5G53451, AT5G53480,
AT5G53570, AT5G53670, AT5G53780, AT5G53810, AT5G53830, AT5G53920, AT5G53940, AT5G53960, AT5G54010, AT5G54020, AT5G54145, AT5G54148, AT5G54165, AT5G54200, AT5G54215, AT5G54300, AT5G54340, AT5G54360, AT5G54400, AT5G54520, AT5G54530, AT5G54540, AT5G54585, AT5G54790, AT5G54830,
AT5G54870, AT5G54990, AT5G55110, AT5G55125, AT5G55140, AT5G55180, AT5G55370, AT5G55440, AT5G55505, AT5G55508, AT5G55520, AT5G55530, AT5G55580, AT5G55620, AT5G55640, AT5G55770, AT5G55856, AT5G55860, AT5G55960, AT5G56040, AT5G56050, AT5G56060, AT5G56070, AT5G56075, AT5G56240,
AT5G56310, AT5G56460, AT5G56530, AT5G56560, AT5G56570, AT5G56770, AT5G56840, AT5G56850, AT5G56890, AT5G56960, AT5G56980, AT5G57060, AT5G57070, AT5G57123, AT5G57170, AT5G57270, AT5G57340, AT5G57400, AT5G57610, AT5G57710, AT5G57770, AT5G57785, AT5G57815, AT5G57830, AT5G57960,
AT5G57970, AT5G58200, AT5G58300, AT5G58340, AT5G58390, AT5G58410, AT5G58412, AT5G58510, AT5G58520, AT5G58595, AT5G58620, AT5G58720, AT5G58784, AT5G58787, AT5G58820, AT5G58900, AT5G58920, AT5G59050, AT5G59100, AT5G59130, AT5G59230, AT5G59360, AT5G59480, AT5G59490, AT5G59500,
AT5G59650, AT5G59732, AT5G59760, AT5G59770, AT5G59940, AT5G59990, AT5G60000, AT5G60010, AT5G60022, AT5G60080, AT5G60090, AT5G60320, AT5G60335, AT5G60370, AT5G60553, AT5G60710, AT5G61140, AT5G61170, AT5G61240, AT5G61290, AT5G61345, AT5G61350, AT5G61370, AT5G61510, AT5G61550,
AT5G61570, AT5G61660, AT5G61670, AT5G61940, AT5G61970, AT5G62110, AT5G62340, AT5G62370, AT5G62420, AT5G62440, AT5G62460, AT5G62620, AT5G62623, AT5G62627, AT5G62660, AT5G62780, AT5G62860, AT5G63060, AT5G63063, AT5G63065, AT5G63070, AT5G63080, AT5G63120, AT5G63130, AT5G63180,
AT5G63190, AT5G63220, AT5G63260, AT5G63270, AT5G63280, AT5G63370, AT5G63410, AT5G63520, AT5G63680, AT5G63940, AT5G63960, AT5G64030, AT5G64100, AT5G64320, AT5G64341, AT5G64342, AT5G64343, AT5G64420, AT5G64430, AT5G64550, AT5G64552, AT5G64590, AT5G64640, AT5G64816, AT5G64980,
AT5G65100, AT5G65166, AT5G65180, AT5G65205, AT5G65207, AT5G65240, AT5G65305, AT5G65320, AT5G65360, AT5G65370, AT5G65470, AT5G65620, AT5G65650, AT5G65687, AT5G65880, AT5G65900, AT5G65910, AT5G65925, AT5G66050, AT5G66211, AT5G66310, AT5G66430, AT5G66550, AT5G66590, AT5G66650,
AT5G66710, AT5G66720, AT5G66740, AT5G66815, AT5G66817, AT5G66910, AT5G66960, AT5G66985, AT5G67130, AT5G67170, AT5G67220, AT5G67385, AT5G67460, AT5G67550, AT5G67610, ATA27, ATATH8, ATB BETA, ATB' ALPHA, AtCDC48C, ATCHX1, ATCHX13, ATCOAE, ATCS, ATCSLB05,
ATE2F2, ATERDJ2A, ATG12A, ATG2, ATG6, ATG8B, ATG8D, ATG8E, ATGRIP, ATH1, ATH9, ATI1, ATK4, ATL4, ATL5, ATL63, ATL9, ATM, ATMDAR2, ATML1, ATMS1, AtMYB103, ATN1, ATNTT2, ATOBGM,
ATP5, ATPC1, AtPOT1b, ATS3, AtS40-3, ATSDI1, ATSK12, ATSPS4F, ATSYP24, ATUBC2-1, AtVEX1, ATX1, ATXR2, AUD1, AUF1, AUF2, AUG4, AUR2, AUX1, AVA-P4, AXR3, AXR4, AXS2, B ALPHA, B120,
B70, BAG2, BAG5, BAK1, BAM1, BAM2, BAM4, BAM7, BAP1, BAS1, BASL, BBD1, BBX12, BBX15, BBX16, BBX21, BBX27, BBX28, BBX30, BCA4, BCAT7, BCS1, BDG1, BEE2, BEH2,
BEH4, BEL1, BEL10, BETA-UP, BFT, BG3, BGAL1, BGAL12, BGAL5, BGAL7, BGAL8, BGLU14, BGLU15, BGLU18, BGLU22, BGLU25, BGLU27, BGLU32, BGLU34, BGLU8, BGLU9, bHLH115, BHLH92, BIL4, BIN2,
BIN4, BIP3, BLH11, BLH2, BLH3, BLH8, BNQ2, BON3, BOP2, BPA1, BPS2, BR6OX2, BRC1, BRCA2B, BRD4, BRI1, BRIZ1, BRL1, BRL2, BSK1, BSK2, BSK3, BSK5, BSM, BSMT1,
BST1, BTF3, BTI1, BTI3, BTR1L, BTS, BZIP17, BZIP25, BZIP27, bZIP44, bZIP48, BZIP60, bZIP7, BZIP9, C4H, CAD1, CAD5, CAD9, CAF1a, CAF1b, CAK4, CAL, CALS1, CAM2, CAM3,
CAM6, CAM8, CAN, Cand1, Cand2, Cand3, Cand7, CARB, CASP1, CASP4, CAT2, CAT3, CAT6, CAT8, CAX2, CAX5, CAX7, CBF1, CBL9, CBP20, CBP60G, CCB1, CCB4, CCD7, CcdA,
CCL, CCR1, CCR2, CCR3, CCS52A2, CDC20.2, CDC20.3, CDKB1;2, CDPK19, CDPK9, CENP-C, CEP1, CEP2, CEP3, CER4, CER9, CES, CES101, CESA1, CESA2, CESA6, CH1, CHI, CHR24, CHX15,
CHX16, CHX17, CHX23, CIA2, cICDH, CID10, CID13, CID6, CID9, CINV1, CIP1, CIP111, CIP4.1, CIP7, CIPK12, CIPK2, CIPK21, CIPK25, CIPK5, CIPK9, CK1, CKA1, CKB1, CKB3, ckl10,
ckl12, CKL13, ckl5, CKL6, CKX3, CKX7, CLE12, CLE14, CLE17, CLE18, CLE2, CLE21, CLE27, CLE8, CLPP5, CM3, CML11, CML23, CML30, CMT3, CNBT1, CNGC12, CNGC17, CNGC18, CNGC4,
CNX5, CNX7, COB, COBL6, COI1, COL9, COPT2, COPT3, COR15A, COR27, COR314-TM2, COR413-PM2, COR47, COV1, COX15, CP1, CPC, CPD, CPK20, CPK21, CPK23, CPK26, CPK28, CPK4, CPK6,
CPL3, CPN20, cPT4, cPT5, CPUORF47, CRA1, CRCK2, CRCK3, CRF11, CRF2, CRK, CRK10, CRK22, CRK25, CRK26, CRK30, CRK37, CRK4, CRLK2, CRP4, CRR2, CRR6, CRR7, CRT3, CRU2,
CRY2, CS26, CSD3, CSLA03, CSLB01, CSLB02, CSLB04, CSLC12, CSLD5, CSLE1, CSLG2, CSN5A, CST, CSY1, CT-BMY, CTL2, CuAO1, CUC2, CVL1, CW14, cwINV6, CXE16, CXE5, CYC3B, CYCA3;3,
CYCA3;4, CYCB2;1, CYCD3;1, CYCD6;1, CYCH;1, CYCJ18, cycp3;1, CYCP4;2, CYCT1;1, CYN, CYP702A5, CYP705A1, CYP705A20, CYP705A21, CYP705A33, CYP705A5, CYP705A9, CYP706A1, CYP706A2, CYP706A5, CYP710A1, CYP711A1, CYP714A1, CYP715A1, CYP71A16,
CYP71A18, CYP71A19, CYP71A21, CYP71A24, CYP71A26, CYP71B11, CYP71B19, CYP71B22, CYP71B25, CYP71B26, CYP71B30P, CYP71B34, CYP71B35, CYP71B37, CYP71B4, CYP71B7, CYP72A15, CYP72A9, CYP72C1, CYP735A2, CYP76C2, CYP76C4, CYP78A6, CYP78A7, CYP79C1,
CYP79C2, CYP81D7, CYP82C4, CYP84A4, CYP86A7, CYP86C1, CYP87A2, CYP89A7, CYP90D1, CYP91A2, CYP94C1, CYP94D2, CYP96A12, CYP96A13, CYP96A4, CYP96A8, CYS2, CYSD1, CYSD2, CYT1, D6PK, DA1, DAD2, DAR7, DAYSLEEPER,
DAZ1, DD18, DDB2, ddf2, DDI1, DES-1-LIKE, DES1, DEX1, DFR, DGD2, DGK3, DGL, DGR2, DGS1, DHDPS1, DIC3, DIM1B, DIN2, DIN4, DL1C, DL1D, DML1, DML3, DND1, DNMT2,
DOF2.4, DOF4.3, DPA4, DPE1, DPMS1, DPMS3, DRB3, DRD1, DREB26, DREB2B, DRM2, DRNL, DRP5A, DRT100, DUO1, DUR, DUR3, DWA3, DXPS1, DYL1, E1 ALPHA, E12A11, E13L3, ECA2, ECR1,
ECT8, EDA11, EDA21, EDA32, EDA39, EDA5, EDR2, EDS5, EGL3, EHD1, EIF3C, EIF4G, eIF6A, eIFiso4G2, EIL3, EIN2, EIP9, ELF4-L2, ELI3-1, ELM1, ELP, ELP6, EM1, EMB1025, EMB1030,
emb1211, emb1345, EMB140, emb1441, EMB175, EMB1895, emb2171, emb2184, EMB2247, EMB2279, EMB2296, emb2394, emb2410, EMB2423, emb2739, EMB2757, EMB2758, EMB2794, EMB2813, EMB3135, EMB3147, EMB975, EME1B, EMF1, EML4,
EMS1, ENODL12, ENODL14, ENODL19, ENODL8, ENP, ENT1, ENT6, ENT7, EOL1, EP1, EPF2, EPS1, ER, ERCC1, ERD10, ERD3, ERD6, ERD7, ERDL6, ERF14, ERF5, ERF53, ERF8, ERL1,
ESC, ESE2, ESE3, ESR1, ETC2, ETFBETA, ETR1, ETT, EXGT-A3, EXL6, EXL7, EXO70A1, EXO70D1, EXO70D2, EXO70E1, EXO70F1, EXO70H1, EXO70H5, EXP3, EXPA12, EXPA16, EXPA6, EXPA7, EXT12, EXT13,
EXT4, F2KP, FAAH, FAB1A, FAH1, FAMT, FAR1, FAR4, FAS2, FATB, FBA5, FBH2, FBH3, FBH4, FBX2, FC2, FD3, FDH, FED A, Fes1B, FH8, FHA2, FHY1, FIE, FIM5,
FIP1, FIS1B, FKBP13, FLA1, FLA13, FLA15, FLA7, FLA9, FLS3, FLS5, FMO GS-OX1, FMO1, FOLB2, FOLB3, FOLK, FRB1, FRI, FRK1, FRO1, FRS12, FRS9, FRUCT5, FSD2, FT, ftsh4,
FU, FUS6, FUT12, FUT4, FUT5, FUT6, G-TMT, G18F, G3Pp1, G6PD5, GA1, GA2OX2, GA2OX4, GA2OX6, GA2OX7, GA2OX8, GA3OX1, GAD, GAE5, GALS1, GALS3, GAMMA-H2AX, GAMMA-VPE, GAMT2, GAPB,
GAPC2, GAPCP-1, GASA1, GASA4, GASA5, GATA11, GATA12, GATA14, GATA23, GATA26, GATA27, GATA3, GATB, GATL10, GATL5, GAUT11, GAUT14, GAUT2, GB2, GCR1, GDH3, GDI1, GDI2, GDPD2, GDPD3,
GDU2, GDU4, GDU6, GDU7, GEM, GER1, GEX2, GGP1, GGPS3, GGT1, GH3.1, GH3.3, GH9A1, GH9B10, GH9B12, GH9B13, GH9B17, GH9B6, GH9C1, GH9C2, GI, GID1A, GID1B, GIF3, GIP1,
GIS, GL22, GLC, GLIP1, GLIP4, GLIP5, GLL22, GLP5, GLP7, GLP8, GLP9, GLR2, GLR2.6, GLR2.9, GLR3.3, GLR3.4, GLTP1, GLTP2, GLTP3, GLU2, GLX2-4, GLYI4, GLYI8, GLYR1, GME,
GNC, GolS1, GolS3, GolS4, GONST3, GONST4, GP ALPHA 1, GPAT1, GPAT4, GPDHp, GPP1, GPX1, GPX4, GR-RBP2, GR1, GRF1, GRF4, GRL, GRP-3, GRP14, GRP16, GRP23, GRX480, GS1, GSH1,
GSL03, GSL1, GSL8, GSR 1, GSTF10, GSTF14, GSTF5, GSTU1, GSTU11, GSTU15, GSTU19, GSTU23, GSTU26, GSTU28, GSTU3, GSTU4, GSTU6, GSTZ2, GT2, GT72B1, GTB1, GTE2, GTE6, GTG1, GTL1,
GTR1, GulLO1, GulLO3, GulLO5, GulLO7, GUN1, GXMT1, H2AXA, HA7, HAB1, HAB2, HAI3, HAT1, HAT14, HAT2, HAT22, HAT3, HB-12, HB-2, HB-3, HB22, HB25, HB28, HB30, HB31,
HB32, HB33, HB4, HB6, HCC2, HCEF1, HCF101, HCF106, HCF109, HCF136, HCF152, HCF153, HDA08, HDA6, HDA7, HDG11, HDG3, HDG8, HDT4, HEC1, HEMA1, HEMG2, HERK1, HEXO2, HFR1,
HGL1, HHP4, HIK, HINT3, HINT4, HIPP20, HIPP21, HIPP22, HIPP25, HK5, HL, HMA2, HMA4, HMGB1, HO2, HO4, HOL1, HOT5, HPR3, HR4, HSF4, HSFA1D, HSFA2, HSFA6B, HSFB3,
HSL1, HSP101, Hsp70-15, HSP81-3, Hsp81.4, Hsp89.1, HSP91, HST, HTA11, HTA8, HVA22H, HVA22J, HWI1, HWS, HXK1, HXK2, HY2, HYD1, HYH, HYL1, HYR1, IAA1, IAA11, IAA15, IAA33,
IAA7, IAA8, IAGLU, IAR3, IBM1, IBS1, ICDH, ICE1, ICK5, ICME-LIKE2, ICR1, IDD1, IDD11, IDD2, IDL1, IDL3, IDL5, IGMT1, IGMT2, IGMT5, ILA, IMK2, IMP4, IMPA-5, INO,
INT1, INVH, IOS1, IPK1, IPK2a, IPK2BETA, IPP1, IPT5, IQD1, IQD19, IQD24, IQD26, IQD28, IQD29, IQD3, iqd32, Iqd4, IQD5, iqd9, IRT2, IRT3, IRX12, IRX14, IRX14-L, IRX9-L,
ISA1, JAL22, JAL23, JAL31, JAL33, JAL34, JAZ1, JAZ3, JAZ4, JKD, KAI2, KAN, KASI, KCO2, KCO5, KCO6, KCR1, KCS21, KCS8, KCS9, KDTA, KEA2, KIN10, Kin3, KING1,
KIPK, KLCR2, KNAT3, KNATM, KOB1, KOM, KRP2, KT1, KT2, KU80, KUOX1, LAC11, LAC5, LAC7, LAC8, LACS2, LACS6, LAF1, LAG1, LAG13, LAS, LAX3, LBA1, LBD14, LBD15,
LBD16, LBD27, LBD32, LBD35, LBD37, LBD39, LBD5, LBD9, LCBK2, LCD, LCR, LCR1, LCR2, LCR20, LCR21, LCR22, LCR24, LCR26, LCR28, LCR29, LCR30, LCR38, LCR39, LCR46, LCR48,
LCR49, LCR5, LCR58, LCR59, LCR6, LCR61, LCR68, LCR69, LCR7, LCR73, LCR76, LCR8, LCR81, LCR83, LDL2, LDOX, LECRKA4.1, LECRKA4.2, LEP, LEW3, LGT9, LHB1B1, LHB1B2, LHCB3, LHCB5,
LHT1, LHT2, LINC2, LINC3, LLG3, LNG1, LNG2, LOG2, LOG5, LOG7, LOG9, LOH2, LOL1, LON4, LOV1, LOX2, LOX4, LOX5, LP1, LPP3, LPPbeta, LPPepsilon1, LPR1, LpxB, LpxD1,
LRL1, LSH1, LSH4, LSH6, LSH7, LSH9, LSM1A, LSM1B, LSM6A, LSM6B, LSU1, LSU2, LTP, LTP2, LTPG1, LUL3, LUL4, LUP1, LUP2, LUP5, LYK4, maMYB, MAN1, MAN2, MAP1B,
MAP2B, MAP3KA, MAP65-8, MAPKKK14, MAPKKK15, MAPKKK17, MAPKKK20, MAPKKK21, MAPR3, MBD1, MBD13, MBD6, MBF1C, MC3, MC6, MCM10, MCM2, MDAR4, MDH, MDHAR, MDO1, MDP40, MEE11, MEE21, MEE23,
MEE3, MEE66, MEE9, MEF3, MEF7, MEF8, MEKK3, MEO, MES1, MES10, MES16, MES17, Mfl1, MGP1, MGT1, MGT2, MGT5, MHK, MHX, MIF1, MIF3, MIOX4, MIPS2, MIR157a, MIR159a,
MIR163, MIR164c, MIR167a, MIR167b, MIR167c, MIR168a, MIR169d, MIR169h, MIR172a, MIR172c, MIR173, MIR2111a, MIR2111b, MIR390a, MIR395c, MIR397b, MIR399f, MIR403, MIR404, MIR405a, MIR405d, MIR407, MIR418, MIR773a, MIR823,
MIR826a, MIR829, MIR837, MIR839, MIR857, MIR858a, MIR865, MIR866, MIR869, MIR870, MIRO2, MKK7, MKP1, MKS1, ML2, MLO1, MLO4, MLO6, MLP28, MLP329, MLP34, MLP423, MLP43, MMH-1, MMZ2,
MNS3, MO1, MOB1-like, MOT1, MPK16, MPK20, MPK3, MPK9, MRE11, MRH1, MSBP1, MSH5, MSH7, MSI3, MSL10, MSL4, MSL5, MSR1, MSR2, MSRB7, MSS1, MT2A, mtACP3, MTM1, MTN1,
MUB1, MUB5, MUB6, MUM2, MUR1, MUS81, MVD1, MYB105, MYB109, MYB112, MYB114, MYB115, MYB122, MYB14, MYB15, MYB22, MYB26, MYB28, MYB29, MYB3, MYB30, MYB33, MYB34, MYB37, MYB39,
MYB40, MYB42, MYB43, MYB45, MYB47, MYB50, MYB52, MYB53, MYB57, MYB59, MYB63, MYB64, MYB66, MYB76, MYB82, MYB83, MYB86, MYB9, MYB94, MYB96, MYBC1, MYBL2, MYBR1, MYC2, MYC3,
MYC4, MYR1, NAC007, NAC014, NAC019, NAC028, NAC042, NAC047, NAC050, NAC052, NAC053, NAC058, NAC073, NAC075, NAC082, NAC083, NAC086, NAC088, NAC096, NAC099, NAC1, NAC103, NAC3, NAC6, NADK2,
NADK3, NADP-ME2, NAGS1, NAI2, NAMT1, NAP, NAP5, NAPRT2, NAS1, NAS4, NAXT1, NCED3, NCED6, NCED9, NDA2, NDB2, NDB3, NdhS, NdhT, NDP1, NDPK1, NEK2, NEK3, NEK6, NET1B,
NET2B, NET4B, NF-YA1, NF-YA3, NF-YA6, NF-YB5, NF-YB8, NF-YC10, NF-YC8, NFU1, NFU2, NFU3, NGA2, NGA3, NHO1, NHX2, NHX3, NHX5, NHX8, NiaP, NIK2, NIMIN-3, NIP4;2, NIP5;1, NIP6;1,
NIT1, NIT3, NLP1, NLP7, nMAT1, NMD3, NOF1, NOI, NOV, NPC1, NPC3, NPC5, NPC6, NPG1, NPGR1, NPGR2, NPQ1, NPR1, NPR4, NPU, NRAMP6, NRPB6A, NRPB8B, NRPB9B, NRS/ER,
NRT1.1, NRT1.9, NRT2.3, NS1, NSH3, NSI, NST1, NTL, NTMC2T2.1, NTMC2T6.2, NTRA, NTRC, NUB, NUDT11, NUDT17, NUDT20, NUDT3, NUDX15, OBP1, OCT3, OCT5, OEP37, OFP12, OFP13, OFP15,
OFP18, OFP4, OLI2, OMT1, OMTF3, OPT3, OPT5, OPT6, ORA47, ORC5, ORP3B, ORP4B, ORS1, OSB3, OTP43, OTP81, OTP82, OVA6, OXS3, OZF2, P1R1, p24delta5, P5CS1, PAB1, PAD3,
PAE1, PAE2, PAF1, PAH1, PAH2, PAI2, PAL2, PAL3, PAO2, PAO4, PAO5, PAP1, PAP15, PAP18, PAP19, PAP2, PAP23, PAP3, PAP5, PAP8, PAPP2C, PAR1, PAR2, PARP1, PARVUS,
PAT1, PBB1, PBCP, PBE1, PBP1, PCB2, PCR2, PDC3, PDCB1, PDE135, PDF1.2, PDF1.2c, PDF2, PDF2.5, PDH-E1 BETA, PDIL1-2, PDIL1-6, PDLP1, PDLP3, PDLP6, PDLP7, PDLP8, PDX1.2, PECT1, PEL1,
PEN2, PEN3, PEP7, PEPR1, PEPR2, PER4, PERK10, PERK4, PES2, PETC, PEX1, PEX6, PFA-DSP1, PFD5, PFK1, PFK7, PFN2, PFT1, PGAZAT, PGL34, PGLCT, PGR5-LIKE A, PGR7, PGSIP4, PGSIP5,
PGSIP8, PH1, PHB4, PHE1, PHOT2, Phox1, Phox4, PHP, PHR2, PHT1;2, PHT4;1, PHT4;2, PHT4;3, PHT4;5, PHV, PI4K GAMMA 4, PI4K GAMMA 7, PIA1, PIF3, PIF4, PIF7, PIL6, PIMT1, PIN6, PIN8,
PIP1;4, PIP1;5, PIP1A, PIP1C, PIP2;4, PIP2;5, PIP2B, PIP3, PIP5K3, PIP5K9, PIPK10, PIPK11, PIRL1, PIRL4, PIRL9, PIS1, PK3, PKDM7D, PKL, PKS4, PKT3, PKT4, PLA-I{gamma}1, PLA2-ALPHA, PLC1,
PLC9, PLDALPHA1, PLDALPHA3, PLDDELTA, PLDGAMMA1, PLL1, PLL4, PLP1, PLP6, PLS, PLT1, PMD1, PME1, PME2, PME3, PME44, PME61, PMEPCRA, PMSR2, PMT5, PnsL4, POK2, POLD3, POLH, POP2,
PP2-A12, PP2-A13, PP2-A2, PP2A, PP2A-4, PP2C74, PP2CA, PP5.2, PPa1, PPa4, PPAN, PPCK2, PPD1, PPOX, PPR40, PPT2, PRA1.B2, PRA1.F1, PRA1.F4, PRA1.H, PRA8, PRE5, PRF1, PRMT7, PRN,
PROPEP2, PROPEP4, PROPEP6, PRORP3, PROT2, PRP4, PRR1, PRT1, PRXR1, PSB28, PSBR, PSBY, PSD2, PSF1, PSI-P, PSK1, PSK3, PSK4, PSK5, PSRP3/1, PSRP6, PTAC7, PTB3, PTF1, PTI1-4,
PTL, PTM, PTR3, PUB15, PUB19, PUB25, PUB29, PUB43, PUB45, PUB9, PUM10, PUM15, PUM4, PUP11, PUP8, PUT2, PUX2, PUX4, PXN, PYD1, PYD4, PYK10, PYL1, PYL11, QRT2,
QRT3, QS, QUL1, QUL2, QWRF2, QWRF4, QWRF6, RA-5, RAB7A, RAB8, RABA1b, RABA1d, RABA1e, RABA2c, RABA5d, RABG3d, RAC10, RAD23D, RAD51B, RALF23, RALFL11, RALFL16, RALFL21, RALFL24, RALFL27,
RALFL3, RAN-1, RAN1, RAP2.10, RAP2.2, Rap2.6L, RARE1, RBE, RBL1, RBL13, RBL4, RBOHA, RBOHB, RBP-DR1, RBP31, RBP47B, RCA, RCAR3, RCD1, RD21A, RD21B, RDR1, RECQL2, REF6, REV,
REV1, REV3, RFNR2, RFO1, RFR1, RGA1, RGE1, RGF7, RGL1, RGL2, RGL3, RGLG2, RGP1, RGTA2, RGXT1, RGXT3, RH39, RH8, RHA1, RHA1B, RHA2A, RHA2B, RHA3A, RHA3B, RHB1A,
RHD3, RHD6, RHM1, RHS6, RHS8, RIC1, RIC10, RIC3, RID2, RIK, RIN13, RIN4, RING1B, RIP3, RIP5, RIPK, RK3, RKD1, RKD2, RKD3, RKF3, RKP, RL3, RL6, RLK,
RLK902, RLP20, RLP30, RLP32, RLP42, RLP5, RLP55, RNS1, ROPGAP3, ROPGEF13, ROPGEF3, ROPGEF4, ROPGEF5, ROPGEF6, ROS3, ROT4, ROXY1, ROXY2, RP1, RPA, RPF1, RPH1, RPL12-A, RPL27, RPS11-BETA,
RPS19, RPS5B, RPT2a, RPT6A, RR12, RRA3, RRC1, RRP41L, RS40, RSH2, RSH4, RST1, RSZ22a, RTFL12, RTFL13, RTFL14, RTFL15, RTFL16, RTFL19, RTFL20, RTFL3, RTFL5, RTFL6, RTV1, RUP1,
RUP2, RUXF, RWA1, RXF12, RXF26, SAC3C, SAC51, SAG13, SAG20, SAG21, SAH7, SAHH2, SAP, SAP7, SAUR21, SAUR24, SAUR68, SAY1, SBE2.1, SBP1, SBP3, SBT3.12, SBT3.5, SBT4.13, SBT5.4,
SCAMP3, SCAMP5, SCAR4, SCD1, SCE1, SCN1, scpl1, SCPL11, SCPL12, scpl2, scpl20, scpl22, scpl28, scpl3, scpl33, scpl36, scpl37, scpl40, scpl44, scpl50, SCR, SCRL10, SCRL16, SCRL18, SCRL19,
SCRL25, SCRL26, SCRL4, SCRL7, SCRL8, SDE3, SDG40, SDH2-2, SDH2-3, SDH4, SDH8, SDP1, SDP6, SDR1, SDR3, SDR4, SEC15B, SEC1B, SEF, SEP1, SEP3, SERAT2;1, SERK1, SERK5, SERPIN1,
SESA1, SEX1, SFH3, SFR2, SGR5, SGS3, SGT1A, SGT1B, SHB1, SHH1, SHI, SHM1, SHV2, SIGE, SINAT2, SIP1, SIP1A, SIP4, SIS3, SK 11, SK13, SK20, SK3, SKIP16, SKIP3,
SKP2B, sks12, sks13, sks14, sks16, sks18, SKS2, sks4, sks5, SKS6, sks7, SLK1, SLK2, SLOMO, SMG7, SMT2, SMT3, SNC1, SNF7.1, SNF7.2, SNOR111, SNRK2.1, SNRK2.2, SNRK2.5, SNRK2.7,
SNZ, SOB3, SOB5, SOBIR1, SOG1, SOL1, SON1, SOS2, SOT7, SPA4, SPDS2, SPL1, SPL4, SPO11-2, SPPL3, SPPL4, SPR1, SPS2, SPS2F, SPT1, SPX4, SQD1, SQD2, SQE2, SQE6,
SQP1, SQP2, SRF3, SRF6, SRF8, SRO1, SRO3, SRP3, SRT2, SS2, SSI2, SSL2, ST4A, ST4C, STI, STIPL1, STK, STN7, STOP1, STP9, STR16, SUB, SUC1, SUC2, SUC5,
SUFE2, SULTR1;1, SULTR1;3, SULTR2;1, SULTR3;1, SULTR3;2, SUMM2, SUMO5, SUR1, SUS4, SUV2, SUVR2, SUVR4, SVB, SVL1, SVL3, SVP, SWEET1, SWEET11, SWEET12, SWEET14, SWEET17, SWEET7, SWEETIE, SWN,
SWP, SYP132, SYP21, SYP32, SYP61, SYP71, SYP72, SYTA, TAAC, TAF12, TAF5, TAG1, TAS3, TAT3, TBL10, TBL14, TBL15, TBL19, TBL2, TBL23, TBL25, TBL27, TBL28, TBL3, TBL34,
TBL38, TBL39, TBL4, TBL41, TBL45, TBL6, TBL9, TBP2, TCH2, TCH3, TCL1, TCP11, TCP15, TCP16, TCP20, TCP4, TCP8, TDP1, TDR1, TEJ, TEM1, TET12, TET13, TET15, TET4,
TET8, TFL1, TFL2, TGA1, TGA4, TH1, THIC, THO1, TI2, TIC, Tic20-IV, TIF3H1, TIM44-2, TIP1, TIP2;3, TIP3;1, TIR1, TKL, TLL1, TLP10, TLP11, TLP3, TLP9, TMO6, TMT1,
TMT2, tny, TO1, TOC64-III, TOM1, TOP1ALPHA, TOR1, TPD1, TPK4, TPL, TPPF, TPPH, TPPJ, TPR12, TPR16, TPS04, TPS1, TPS10, TPS12, TPS14, TPS4, TPS8, TPS9, TPST, TPX1,
TPX2, TRB1, TRFL4, TRH1, TRM11, TRM18, TRM21, TRM23, TRM25, TRM26, TRM33, TRM8, TRN1, TRN2, TRO, TRXF1, TS1, TSA1, TSB2, TSF, TSM1, TT1, TT5, TT8, TTA1,
TTG1, TTL1, TTL2, TTL3, TTN7, TUA5, TUB1, TUB2, TUB6, TUB9, U1-70K, U1.5, U12, UBC13, UBC17, UBC22, UBC31, UBC37, UBC4, UBP13, UBP15, UBP19, UBP9, UBQ10, UBQ8,
UCC2, UCC3, UCL1, UEV1D-4, UFO, UGD1, UGD3, UGE1, UGE3, UGLYAH, UGP1, UGT71C1, UGT71C5, UGT73B3, UGT73C1, UGT73C6, UGT74B1, UGT76C2, UGT78D1, UGT78D2, UGT84A1, UGT84A2, UGT84A3, UGT84A4, UGT84B2,
UGT85A2, UGT85A5, UGT87A2, UGT88A1, UGT89B1, UK/UPRT1, UKL2, UKL3, UMAMIT10, UMAMIT14, UMAMIT17, UMAMIT22, UMAMIT26, UMAMIT27, UMAMIT3, UMAMIT32, UMAMIT33, UMAMIT36, UMAMIT38, UMAMIT4, UMAMIT41, UMAMIT45, UMAMIT46, UMAMIT47, UNE12,
UNE4, UNE9, UPL4, UPL7, UPS5, URH1, USPL1, UVR8, UXS3, UXS5, UXS6, VAB3, VAMP711, VAMP713, VAMP721, VAMP725, VAMP726, VAR3, VCL1, VDAC3, VEP1, VFB2, VHA-A1, VHA-A2, VHA-A3,
VIK, VIM2, VIM3, VIM4, VLN3, VND1, VPS11, VPS2.2, VPS24.2, VPS41, VPS46.1, VPS60.2, VRN5, VSP1, VSP2, VTC5, VTE5, WAG2, WAK2, WAKL6, WAT1, WES1, WIN2, WIP3, WIP4,
WIP5, WIT2, WLIM1, WLIM2a, WNK1, WNK3, WNK9, WOX10, WOX5, WPP3, WRKY11, WRKY12, WRKY14, WRKY17, WRKY2, WRKY23, WRKY27, WRKY29, WRKY34, WRKY35, WRKY40, WRKY46, WRKY49, WRKY51, WRKY53,
WRKY57, WRKY6, WRKY61, WRKY65, WRKY69, WRKY8, WSD1, WUS, XBAT32, XCT, XDH2, XGD1, XIB, XIC, XIP1, XK-1, XLG3, XPB2, XPO1B, XRCC4, XTH1, XTH14, XTH15, XTH17, XTH24,
XTH7, XTH8, XYL4, XYP2, Y14, YLS9, YSL2, YSL3, YUC3, YUC4, YUC5, YUC7, ZAR1, ZCF37, ZCF61, ZFN2, ZFP1, ZFP10, ZFP6, ZFP7, ZIP1, ZIP11, ZIP12, ZIP2, ZIP3,
ZIP5, ZIP9, ZW2, ZW9

Family: HB
Product: homeobox 51
GEO sample: GSM1925337
